Organism: Homo sapiens
Source: Alliance of Genome Resources disease annotations
Evidence codes: IAGP association of genotype and phenotype; IEP expression pattern

Associated genes (15):
- ABO (ABO, alpha 1-3-N-acetylgalactosaminyltransferase and alpha 1-3-galactosyltransferase): implicated, IAGP PMID:18003641
- ADAMTS13 (ADAM metallopeptidase with thrombospondin type 1 motif 13): marker, IEP PMID:20062916
- CAST (calpastatin): marker, IEP PMID:17359359
- CCL4 (C-C motif chemokine ligand 4): marker, IEP PMID:15972509
- CYP2C19 (cytochrome P450 family 2 subfamily C member 19): implicated, IAGP PMID:10471063
- FCGR2A (Fc gamma receptor IIa): implicated, IAGP PMID:18194515
- G6PD (glucose-6-phosphate dehydrogenase): implicated, IAGP PMID:24943486
- GSTP1 (glutathione S-transferase pi 1): implicated, IAGP PMID:19635899
- HLA-DQB1 (major histocompatibility complex, class II, DQ beta 1): implicated, IAGP PMID:11076705
- HP (haptoglobin): implicated, IAGP PMID:24478401
- IL10 (interleukin 10): marker, IEP PMID:24717969
- IL13 (interleukin 13): marker, IEP PMID:21985368
- MBL2 (mannose binding lectin 2): implicated, IAGP PMID:18396436
- MIR146A (microRNA 146a): implicated, IAGP PMID:30642347
- TNF (tumor necrosis factor): marker, IEP PMID:1984482

Disease: Plasmodium falciparum malaria
A malaria described as a severe form of the disease caused by a parasite Plasmodium falciparum, which is marked by irrregular recurrence of paroxysms and prolonged or continuous fever.
Identifier: DOID:14067
Synonyms: falciparum malaria; malaria fever, subtertian; malignant tertian fever
Parent terms: is a malaria
